GO term: intrinsic apoptotic signaling pathway in response to oxidative stress
Species: Xenopus tropicalis
Database: Gene Ontology annotations
Description: The series of molecular signals in which an intracellular signal is conveyed to trigger the apoptotic death of a cell. The pathway is induced in response to oxidative stress, a state often resulting from exposure to high levels of reactive oxygen species, and ends when the execution phase of apoptosis is triggered.
Identifier: GO:0008631
Synonyms: oxidative stress-induced intrinsic apoptotic signaling pathway
Parent terms: is a intrinsic apoptotic signaling pathway
Aspect: biological process
Evidence codes: IBA biological aspect of ancestor

Genes annotated directly (2):
- diablo (diablo, IAP-binding mitochondrial protein): involved in, IBA
- map3k5 (mitogen-activated protein kinase kinase kinase 5): involved in, IBA
